Phenylalanine degradation
Homo sapiens, INOH, ConsensusPathDB

Genes (13):
GOT2, ALDH3B1, AOC2, ALDH3B2, ALDH3A1, ALDH1A3, AOC3, GOT1, MAOB, DDC, AOC1, TAT, MAOA
